# melanosome membrane

Organism: Gallus gallus
Source: Gene Ontology annotations
Aspect: cellular component
Evidence codes: IBA biological aspect of ancestor; IEA electronic annotation; ISS sequence or structural similarity

The lipid bilayer surrounding a melanosome.

Genes annotated directly (6):
- GPR143 (G protein-coupled receptor 143): is active in, IBA | located in, IEA
- TYRP1 (tyrosinase related protein 1): located in, IEA; ISS
- TYR (tyrosinase): located in, ISS; IEA
- DCT (dopachrome tautomerase): located in, IEA; ISS
- OCA2 (OCA2 melanosomal transmembrane protein): is active in, IBA | located in, IEA
- SLC45A2 (solute carrier family 45 member 2): is active in, IBA | located in, IEA

Genes annotated directly: located in, IEA (11):
- PMEL (premelanosome protein)
- TH (tyrosine hydroxylase)
- TPCN2 (two pore segment channel 2)
- RAB38 (RAB38, member RAS oncogene family)
- DTNBP1 (dystrobrevin binding protein 1)
- CANX (calnexin)
- MREG (melanoregulin)
- ATP7A (ATPase, Cu++ transporting, alpha polypeptide)
- RAB32 (RAB32, member RAS oncogene family)
- BACE2 (beta-secretase 2)
- ABCB6 (ATP binding cassette subfamily B member 6)

Identifier: GO:0033162
Parent terms: is a pigment granule membrane; part of melanosome; part of chitosome
